# DNA-dependent protein kinase-DNA ligase 4 complex

Organism: Candida tropicalis MYA-3404
Source: Gene Ontology annotations
Aspect: cellular component
Evidence codes: IEA electronic annotation

A large protein complex which is involved in the repair of DNA double-strand breaks and, in mammals, V(D)J recombination events. It consists of the DNA-dependent protein kinase catalytic subunit (DNA-PKcs), the DNA end-binding heterodimer Ku, the nuclear phosphoprotein XRCC4 or a homolog thereof, and DNA ligase IV.

Genes annotated directly (1):
- CAS1 (ATP-dependent DNA helicase): part of, IEA

Identifier: GO:0005958
Parent terms: is a nonhomologous end joining complex; is a nuclear protein-containing complex
